Gene set: Hepatitis C virus subtype 1a NS3 protease/helicase
Species: Homo sapiens
Database: Enrichr library Virus-Host PPI P-HIPSTer 2020
Set type: human proteins that interact, or are predicted to interact, with a virus or viral protein
Resource: http://phipster.org/

Genes (45):
YWHAE, EP300, GRB2, SQSTM1, B2M, RB1, CSNK2A1, PFAS, AHCY, MAVS, PAICS, TICAM1, STAT3, RBL1, YWHAB, F2, VCP, TARS1, YWHAG, LILRB1, BRCA1, ARRB2, YWHAZ, TERF1, DHX9,
YWHAH, TERF2, APP, NPM1, SUMO2, RBL2, FN1, DDX3X, HSPA4, STAT1, ELAVL1, SFN, CD8A, ITGA4, DNAJC14, SRC, ATM, VARS1, BAG3, YWHAQ
